myofilament
Drosophila melanogaster, FlyBase phenotype annotations (phenotypic class, or the anatomical structure affected)

Genes whose perturbation gives this phenotype (1):
- Mp (Multiplexin): Mp<f07253> PMID:23454281
